GO term: deUFMylase activity
Species: Xenopus laevis
Database: Gene Ontology annotations
Description: A thiol-dependent isopeptidase activity that cleaves UFM1 from a target protein to which it is conjugated.
Identifier: GO:0071567
Synonyms: UFM1 hydrolase activity
Parent terms: is a cysteine-type peptidase activity; is a ubiquitin-like protein peptidase activity
Aspect: molecular function
Evidence codes: IEA electronic annotation; ISS sequence or structural similarity

Genes annotated directly (1):
- ufsp2.L (UFM1-specific peptidase 2 L homeolog): enables, ISS; IEA
